Disease: autosomal recessive distal hereditary motor neuronopathy 5
Species: Caenorhabditis elegans
Database: Alliance of Genome Resources disease annotations
Description: An autosomal recessive distal hereditary motor neuronopathy characterized by young adult onset of slowly progressive distal muscle weakness and atrophy resulting in gait impairment and loss of reflexes that has material basis in homozygous or compound heterozygous mutation in DNAJB2 on 2q35.
Identifier: DOID:0111214
Synonyms: autosomal recessive distal hereditary motor neuropathy 5; autosomal recessive distal spinal muscular atrophy 5; autosomal recessive distal spinal muscular atrophy type 5; distal spinal muscular atrophy type 5; DSMA5; HMNR5
Parent terms: is a autosomal recessive distal hereditary motor neuronopathy
Evidence codes: IEA electronic annotation

Associated genes (1):
- dnj-24 (J domain-containing protein): implicated via orthology, IEA based on DNAJB2 (Hsa)
